Set: abnormality of vitamin a metabolism
Species: Homo sapiens
Database: Harmonizome dataset GWASdb SNP-Phenotype Associations
Link: http://jjwanglab.org/gwasdb/gwasdb2/gwasdb2/go_trait/HP:0008372
Set type: phenotype
Association: gene-phenotype associations by manual GWAS curation
Measurement: genetic association by data aggregation from genome-wide association and other genetic association studies

Genes (25):
PKD1L2, PTPRT, ARMC8, GATAD2A, LZTR1, PBX4, MICA, MACROD2, CNTN5, MNAT1, BUD13, DSCAML1, PROS1, TNFRSF8, CSMD1, CPS1, B3GALNT2, ARK2C, MYO3B, OPCML, TRPM3, HNF4G, MAML3, GMIP, CNEP1R1
